GO term: chiasma assembly
Species: Gallus gallus
Database: Gene Ontology annotations
Description: The cell cycle process in which a connection between chromatids assembles, indicating where an exchange of homologous segments has taken place by the crossing-over of non-sister chromatids.
Identifier: GO:0051026
Parent terms: is a cellular component assembly; is a meiotic cell cycle process; part of homologous chromosome pairing at meiosis; part of reciprocal meiotic recombination
Aspect: biological process
Evidence codes: IBA biological aspect of ancestor

Genes annotated directly (2):
- SYCP1 (synaptonemal complex protein 1): involved in, IBA
- A0A8V0XL70: involved in, IBA
